Organism: Homo sapiens
Source: Enrichr library Rummagene kinases
Set type: gene sets mined from supplementary tables of open-access papers
Resource: https://rummagene.com/

Genes (12):
ZDHHC21, PDGFB, LYPLA1, PDK4, ATP7A, HMGCR, SH3PXD2A, CPS1, PDGFRB, PXDN, CNR1, SH3PXD2B

Gene set: PMC5840545-EMMM-10-e8046-s003.xlsx-NO Related miR-29 targets-Genes Related To NO Or ROS That Are Predicted miR-29 Targets ROS1
Study: PMC5840545
